Short Limb Dwarfism Al Gazali Type
Homo sapiens, Rat Genome Database disease ontology annotations

Identifier: DOID:9003299
Synonyms: Lethal neonatal short limb dwarfism; Lethal short-limb skeletal dysplasia, Al Gazali type
Parent terms: is a Dwarfism
Evidence codes: IAGP association of genotype and phenotype

Genes annotated directly (1):
- ADAMTSL2 (ADAMTS like 2): IAGP from ClinVar PMID:25741868
